# Lumiracoxib Action Pathway

Organism: Rattus norvegicus
Source: SMPDB, Enrichment Map gene sets
Note: members projected from human orthologs

Genes (25):
Akr1c3 Alox12 Alox12b Alox15 Alox15b Alox5 Cbr1 Cyp2b2 Cyp2e1 Cyp2j4 Cyp2u1 Cyp4f17 Cyp4f18 Cyp4f4 Ephx2 Gpx1 Lta4h Ltc4s Prxl2b Ptgds Ptges Ptgis Ptgs1 Ptgs2 Tbxas1

Identifier: SMP0000699
